MCF7
Homo sapiens, Enrichr library ARCHS4 Cell-lines

Set type: genes most highly and specifically expressed in a cell line or tissue across uniformly processed public RNA-seq samples
Resource: http://amp.pharm.mssm.edu/archs4

Genes (2395):
NOS1AP, PHKBP1, FBXW4, CCDC74A, L1CAM, SDK1, TSKU, STOX1, BCAS4, MYO15B, CLIC3, MEIS3, CABLES1, SLC25A1P1, LRRC24, DMRT2, TMEM45B, ZCWPW1, OLFM2, PTPRK, VMO1, PKIA, LRRC37A16P, PDXK, ZNF185,
SYNE4, DSCAML1, BEX5, BOLA1, CAMK2N2, DEGS2, GPR158, PIK3R5, NHP2, ANO9, ZNF785, USP6, PCDH19, IRX2, PHF2P2, MAP7, DIRAS2, RARA, HIVEP3, SYT8, MATN2, TIMCCP1, PKP3, MYRIP, TMEM105,
PCDHGA4, MMEL1, DNLZ, PPM1A, NMD3, EFNA3, PRR15L, MAPK15, FAM50B, EPHB4, POLD4, OR10T2, NTAN1P2, HID1, SLC35A1, MSRB2, DCLK1, LLGL2, REEP1, HMGB1P1, KCNS3, PADI2, DPP3P2, VAV2, PPM1D,
KCNIP3, ITPK1, RNF224, BTBD7P1, TET3, C5AR2, CA15P1, PIK3C2B, PRSS22, TTLL10, NPDC1, KAZALD1, ETNK2, OR8Q1P, UGT1A3, ADGRL1, GJB7, UPK1A, NCOA3, ABCA3, KRT18P18, FZD6, KRT8P1, DLL1, LEO1,
CCR1, SH2B2, KLF4, CRISP1, GOLT1A, RALGPS1, AK8, MB, KRT8P26, SLC16A14, LRRC37A13P, CKMT1A, KRT18P34, ZDHHC23, CCN5, ALS2CL, ATP5MC1P4, ZNF718, KRT86, BRF1, SLC25A24P1, VPS13B, ALDH6A1, CRACDL, EEF1GP1,
CCDC120, GRAMD4P8, FAM110C, S100A9, KRT8P15, IFNB1, ZNF630, UPK2, PCP4, MEIS3P2, MYO5B, CROT, CPT1A, RIIAD1, PLEKHF2, KRTAP5-9, ZNF253, PPP1R16A, TP53INP1, HEY2, MNX1, SMARCD2, SLC44A1, OTOL1, VASN,
XBP1, GYG1P1, ADRB1, TNFRSF25, PTPN13, ZNF732, HMGB1P11, TUBD1, KRT8P17, ARHGAP8, ARRDC1, ADRA2C, PPM1E, CDH1, TSTD1, PLPPR2, PRXL2A, AFAP1L2, CD8A, PRKCH, GPRC5A, TSEN54, ATMIN, KLHL35, TMEM252,
GLRA3, CTBP2P1, CXCL17, UGT1A5, KRT8P51, IRX4, PSD, SFN, ZFP90, TRIM64B, KRT18P48, PTPRQ, SYTL2, KRT18P46, ZBTB45P2, KRT18P38, ZNF707, LIPJ, ASCL2, DTNB, TRIL, NUMA1, PRPF3, ZNF497, NBPF6,
EFCC1, MISP, AZIN1, SNRPGP4, OR7E102P, HLA-DRB1, FSCN2, IL17REL, ZNF429, SYT3, PLBD1, HDHD3, BAG3, ZIC4, MEPCE, IRF7, ARF6, CALM1, RAMP3, OR7E14P, ZNF91, RAE1, PRDM6, FCGR1BP, SUSD2,
GPR160, BMP5, ZNF783, PCDHA10, CALCR, LMF1, FER1L4, FLT3, CACNG4, GIPC1, MGMT, MIDEAS, MYB, MAP2K4P1, TTLL9, MRPL35P2, MRPL41, ANKS1B, P2RX4, PGLYRP2, KRT8P45, MED13L, DPP3, FAM120AOS, SCUBE2,
ENTPD8, RIMS4, LAD1, RARG, KRT18P40, ADAT1, PWWP2B, CCDC149, NBPF19, RPL10P15, NEO1, TPBG, TENT5B, PMS2P2, ADIPOR2, MPPED2, EPN3, DHX40, PRKCE, RGL2, ELOVL7, HIP1R, SERTAD3, GNG13, BRWD1,
EPS15L1, GNPTAB, KRT8P32, RAB19, NEBL, MB21D2, TRIQK, TMPRSS3, TRH, ANKRD18EP, SRMS, P4HTM, BCL2, TEX22, ALMS1P1, SLC5A6, NEURL1B, SLC37A1, NHLRC1, ARHGAP39, SHROOM2, BCL9L, LRRN2, FAM201B, ASPG,
CHST1, VAV3, PDIA3P1, PCDHB12, HERC6, SCNN1B, KRT18P21, KRT89P, ENTREP1, CACNB3, DHX15, KYNU, DKK1, PTX4, UPK3B, MROH1, CCDC83, EMP2, CCND3P1, SUSD3, AP1M2, CERS2, NXPH1, KLK11, HEPHL1,
PTPN6, CCDC166, INPP4B, FAM25A, GPR39, SETD7, FAM174B, SLC35E1, RAB6C-AS1, THNSL2, KRT19P2, OLFM1, R3HDM2P1, GHR, ATXN7, PCDHA8, EEIG1, KRT18P67, RASEF, FBXL8, AP4B1, ATP8A2, EXOC3L1, RAB1B, CYP4F22,
PARD6B, KRT18P11, HSPB1P1, SKA2, TGFB2, EEF1A2, TMOD3, PCDH10, GSTM3, TMEM229B, SIKE1, ZHX2, PPP1R3F, TPSP2, BMPR2, GLUD2, ZMYND15, JPH3, MACC1, VIPR2, SPRR3, KAAG1, KRT18P35, CASTOR1, PCDHB3,
LRRC10B, FGF18, POU4F3, FANK1, GSTZ1, ZNF736, LPAR2, KCNS2, CNKSR1, NOTCH3, MIP, GRHL3, KRT8P11, MCF2L, CUX1, IRX3, ZNF709, BICDL1, SOX13, KRT8P14, BOLL, RNF115, SYCP2, CTNND2, RNFT1,
HMCN1, LRP10, PCDHB8, SDSL, LXN, PPM1H, KRT15, PPM1J, CLMN, TTC6, HACD2, ST8SIA6, WFS1, MYEF2, DTX3, HMGA1P8, SPOPL, ACHE, CHGA, KRT81, USP51, KRT80, NBPF14, H2AB1, CRABP2,
PCDHGA3, HLA-DRB3, CHRM1, COL23A1, MYLIP, SP6, CSTA, GRB7, C1GALT1P1, THEM6, RPL7P39, ZEB2P1, KDF1, KDM5B, ZNF213, EOMES, H4C6, IGF1R, VMP1, THNSL1, IL17C, ADAMTS9, BDH1, TM7SF2, PLEKHH1,
ZMAT1, ZNF114, NPTXR, CDC20P1, SAPCD2, KLHL25, MOAP1, BPIFA1, PGK2, GFRA2, BDKRB2, TMEM132A, PBX1, TBC1D9, OR2AF1P, HCN2, KCNK6, ELF1, KRT18P27, ADAM2, SHC1P2, SGCG, NHSL3, XKR7, MSL3B,
KRT18P23, RABIF, TUSC1, SSH3, PNMA1, TMEM265, SCNN1G, PCDHGA2, KCNK12, RAB27B, MAP3K9, TNFRSF11B, TCF25, OSR2, EIF4E3, ARHGEF34P, REM2, GALNT6, RSBN1, HSH2D, KRT8P5, ADCY1, DUX4L50, CDYL2, KRT18P63,
GPR27, DNAJC22, FEM1AP1, HCG4P7, TOR3A, FAM86HP, NUS1P2, MREG, BICDL2, DCDC2, TRPV4, TRIM64FP, PMEL, LKAAEAR1, PPIC, C17orf58, B3GALNT1, PRSS8, FTCDNL1, RPS20P5, HOOK2, MAP10, RHBDF1, LCA5L, ATP6AP1,
CHRNB4, RPL7L1P1, AMIGO2, NFATC2, EPB41L4B, SPINT1, EMID1, FOSL2, ARAP2, KRTAP4-1, KDM2A, RABEP2, CEBPA, KRT18P32, NRCAM, CCNG2, HIPK1, RBM47, KRT19P1, NCAM2, NCKAP5, PDZK1, RASL11B, ESPNP, KRT18P52,
OSGIN2, SPACA4, KRT18P13, ONECUT1, FOXI1, CLDN4, SHANK2, WFDC13, LRRC1, LMCD1, OASL, ARHGEF35, CATSPERB, ZNF804B, ATP8A2P1, ZNF217, KRT18P20, CCSER1, IGFBP2, KRT18P64, RNF152, AVL9, ARSH, OTOGL, RAB26,
PCDHGA1, RLN1, KLHDC7B, MAP6D1, SYNDIG1, BCAS3, MSMB, SLC29A2, KCTD3, TRGC2, PLXNB1, ENPEP, NBPF15, AK7, PPP1R3D, HTR2C, MSI1, CACNA1D, MEGF6, GPR68, KRT18P10, ICOSLG, FAM91A1, REEP5, STC2,
PCDH8, SLC2A8, PAX9, DERL1, LENG9, CGREF1, HOXD12, RTL8B, AMOTL2, CHST15, BNIPL, KRTAP5-8, KLK12, ZDHHC20, PDCL3P3, TMEM191A, LHX2, FAM222A, LYSMD2, BNIP3P26, PCDHB14, GCH1, DNAJC30, HMGCLL1, NOXA1,
NTN1, PRSS23, IRS1, PSME1, PUDPP2, TMEM178B, ERICH6, ELL3, DNAJA4, SMG8, HENMT1, PRLH, MMP13, CCND1, CORO1B, GABRD, CD47, MMP25, ATP2A3, LYPD1, SDR42E1, CLEC3A, IRF6, ZNF737, UMODL1,
ZMYND12, SDR16C5, TRPM7, SLC25A29, KRT83, KCNH3, NELFCD, KRT8P38, SLC43A2, KRT18P9, DOCK6, EGR3, KRT8P41, ADRA2B, PRMT6, PCDHB13, BASP1, SLC44A2, MUC5B, SLURP1, STBD1, UNC5A, SHH, ISOC1, SLC25A24,
TBATA, PRR36, BMP8A, AGAP2, CBX2, ERBB4, ZNF469, RMND1, FAM110A, SLC24A3, DOC2A, MUC1, KCNJ4, SLC25A43, NBPF5P, TMEM184A, PLCG1, EFNB3, MPND, OSGIN1, KRT37, GNA13, NBPF26, TRIM36, PIEZO1,
SYNGR4, POTEKP, IQANK1, RAB11FIP4, CALML5, UPK3A, PANX3, PCDHA3, PABPN1L, ICA1, VAX2, KBTBD7, S100A11, LRRC37A6P, ARSG, MLPH, RPSAP69, TOM1L2, KRTAP5-2, RNF139, DCAF4, TFF1, FCMR, MKRN2OS, TRIM45,
NECTIN1, ZNF849P, HMGB3P22, UPK3BL1, ARHGEF19, SLC27A3, TMEM54, KRT32, CYP4F23P, SLC12A5, CACFD1, THAP10, RAB37, HELZ2, CTAGE15, SPATA2, KRT18P28, USP8P1, BRICD5, TMEM64, USP32, SPATA20, TRAPPC2L, COL11A2, NOC2LP1,
PSD4, ATXN7L3B, PTPRF, PTPN3, WNT4, HAGHL, PCSK1N, ZSWIM5P2, RIPPLY3, CCDC74B, SIX2, ANGEL1, STX6, OR10K2, PSMC1P7, PCDHA1, NRAS, B4GALNT4, RHOT1P2, GGT6, SOWAHB, LRP1B, BCRP4, PLPPR5, KREMEN2,
HSPA1A, KRT8P44, COX6B1P4, VWA1, RAD51C, PCDHA14, SHROOM3, ALOX12P2, ABCG1, ALOX15, PRELID3B, IFI6, CYB561D1, LIN7A, DIP2C, SLC4A3, VANGL1, ZNF860, CTXN1, KRT19, OR8R1P, SRRM3, WWOX, RAB22A, MYL12BP2,
RORC, ZNF141, ST8SIA4, GREB1, TLK2, TMEM31, ITGB6, IFIH1, FBP1, B3GALT4, PDZD4, DUX4L27, TINCR, CENPB, ZNF48, PATZ1, TSPYL5, NOD2, CYP1B1, ARMC10, RAP1AP, TTC9, GRM4, LY6G5C, SPTLC2,
SREBF1, KRT18P61, UBE2HP1, FTLP14, NINJ1, PRR23B, ADGRB1, CYSRT1, ARMCX6, DENND1C, SEMA3E, PFKL, HCAR3, CCDC88C, EEF1GP4, MYO1B, KRT8P21, CDC42SE1, FAM171B, TEF, BOLA2P3, SVIL, CACNG6, MMP16, AMD1P1,
ADIRF, EMCN, TMEM102, TFF3, MINDY1, FTSJ3, PCDHA13, GSTO2, MLYCD, TUFT1, WDR45BP1, CHURC1, MYO5C, ENPP4, ADAMTS19, CCDC89, DRD1, KRT8P40, MBTPS1, BOD1, S100A10, SH3GLB2, SLC9A7, H3C8, RPP25,
ERP27, PWWP3B, OVOL1, CDK2AP2P2, PYROXD2, IL9RP2, PRLR, CALHM2, GRIK3, ZMYND11, DEPTOR, CLPSL1, SLC16A6, NAAA, CDK10, PKIB, ZIC1, ELF5, ADGRG1, DLX3, CHST8, CGN, NDUFA5P10, TYSND1, NRG3,
SLC26A1, SEMA3F, GPRC5C, ZNF219, KRT18P50, ACTL10, TNF, HS6ST3, GALNS, LMTK3, DHRS12, TSPAN13, PIAS3, KRT8P7, KCNC3, PTPRT, KRT18P24, TDRD5, CHMP4C, STX16-NPEPL1, PCDHB16, ARHGEF5, GALNTL6, PLXDC2, NECAB1,
ELF3, LRRC56, IL20, SPTBN2, MGP, ZNF837, NHERF2, PCDHAC2, SLC19A2, VAPB, SLITRK6, MICALL2, PLIN5, USP8, PCBP3, GTF2I, KIAA0513, SPAM1, CYP2A6, SLC16A8, DSCAM, PACS2, PLEKHG3, HLA-DRB2, TEX2,
SCAMP5, FCGR1A, CPLX1, IGFBP5, RAP2C, ATP6V1B1, KRT18P55, ANKRD35, NDUFB8P2, SEMA3C, GRB14, MPZL2, UBE2QL1, AGAP7P, FGD3, RNF225, HMGB3, PRRT4, XG, PCDHGB5, CYB561, DMRTA1, TMPRSS13, WWC1, KLF2P1,
ELOVL2, THOC7, TRAV39, RHCG, ZNF354A, IGDCC3, TP63, TMPRSS2, UNC93B1, MMP9, CIPC, ARHGAP35, KRT18P26, MEIS3P1, TIAM1, FXYD4, EME2, OSBPL2, STARD10, RPL18P11, CCDC78, PAK2, RASGRP1, FMO4, RET,
ATP6V0A4, ZNF876P, MUC2, ADCY5, RPRM, FREM2, ZMYND8, CAMSAP3, CCDC150P1, MAML3, BPIFA4P, CARMIL3, FIBCD1, LYRM9, PPP1R37, PCYT1A, ZHX3, LRATD1, MYL12A, IFT22, ACOT4, TLE1P1, CA12, C10orf143, GNAQP1,
MMP17, SNRPCP3, ENSA, KRT8P3, YBX2, FRS2, MIR1199, RAB17, ADGRG6, CNGB3, REPS2, THBS1, CASTOR3P, PCDHGC3, CBY2, KCNK1, SHISA9, CLN3, MAPK6, EML1, TAFA5, KRT18P16, CCDC185, GALC, TP53,
LRATD2, HSPB1, RETREG1, SUSD4, ZNRF2P3, CITED4, PLEKHA7, TRIM56, EVL, SYT7, SIAH2, BRINP3, CD101, CTAGE8, SERTAD4, NKPD1, ZNF786, ATOSA, BFSP2, ZBTB7A, DISP3, EFHD1, IGSF9B, TC2N, RPL7AP26,
KLRG2, CBY3, ENO4, FATE1, RNLS, BPTF, HMGN2P17, NR2C2AP, ELAPOR1, AMIGO1, BCL9P1, IGHG1, ELMO3, LDOC1, DCST2, AACS, ADORA1, TLE1, LONRF2, CBLN4, MTCO1P14, KIF12, CCZ1B, UBL3, ANKRD34B,
CD24, TATDN2P3, FSCB, TACO1, NAP1L6P, PDGFB, LYPD6B, LRTM2, OR2A20P, CLDN7, EVPL, TPSG1, PGR, HS6ST1, PATJ, GPER1, SPINT2, PCDH1, CA4, MROH2A, RNFT1P3, TRPC6, RBBP8NL, RGS11, NAMPTP1,
NBPF13P, SBK1, GRHL2, PDIA2, MACROD2, PPP2R2C, H2BC21, CTNNA3, H2AC10P, SYNE2, NRBP1, EPHA6, ARPP19, WDR72, FAF2P1, RHPN1, TMEM190, FOXI3, ANKIB1, GCOM1, RBM24, ZNF726, F8A1, DUSP23, OR7E91P,
NAALADL2, PKP1, PHF21B, KCNK2, IFNL3, ATP2C2, RNF223, NECAB2, GLOD5, ERBB2, CREB3L4, PLIN1, BCAS1, PLEKHN1, DLEU7, GNB5, ADCY6, IBSP, CYP2C8, ANKRD30A, DDAH2, PALM3, RAB25, HLA-DRB6, PLEK2,
BOK, DDR1, WFDC2, XKRX, TCEAL1, EEIG2, TPTE2P5, ERMP1, PRRG2, ZFYVE21, VWFP1, PRKCD, GFRA1, YWHAZ, KRT8P24, SYTL5, KCNK15, ABHD11, SEZ6L2, ZNF239, VTCN1, NBPF25P, ARFGEF3, ARX, GYG1P3,
GJD3, ABCG2, SPSB4, HRH3, LFNG, TACSTD2, ZNF467, TCEAL4, TBC1D30, MCCC2, RPL7P29, MAPT, BAIAP3, NBPF10, KRT18P36, IGFALS, IGFL1, SLC25A5P5, DDX6, ABCA5, ARNT2, BATF, NUTM2F, IQCN, SLC34A3,
FAM234A, RBM8A, CACNA1H, STAP2, SRPK2, KRT18P47, SMIM5, RPL36AP43, NINL, HLA-DQB1, TMED8, EPPK1, GDF1, MYO5A, DLG5, DYNLL2, RAI2, TNFRSF12A, NUCKS1, FAM86JP, ZMYM2, RASA4DP, KRT8P37, CKMT1B, EFNA4,
LY6H, OCLN, TLR2, ZNF681, RMDN1, ITGB4, ADAMTS17, FMN1, EBF4, RPL23AP10, P2RY6, MAL2, GPR37L1, CBR3, DNAH10OS, ACKR3, MTND5P18, TRIM33, PTK6, PRR7, BRINP2, DNAJB3P, UGT2A1, GCA, PRRT3,
FSTL5, SPPL2A, CYP4F29P, PRR15, CASZ1, HLA-DRB9, KCNJ11, CISH, PCDHAC1, GRHL1, GNGT1, PLXNB3, ESRP2, HDAC11, ARHGEF26, SDAD1P4, TBX4, TUBA3D, ACSS1, RSPH1, BARX2, LPIN3, ARTN, PLEKHS1, HPCA,
CCDC85C, NSUN7, GPR139, TMTC2, H2BC20P, ATP8B1, BAGE2, SLC13A2, ZNF730, TUBB8P7, TBC1D9B, MUCL1, AMER2, LRFN5, KRT18P51, DOK7, KRT8P13, THEM5, SUMO3, PCDHB9, KRT8P19, DMP1, CDS1, SPMAP2, TH,
LMBR1, EPCAM, CHD6, UGT1A2P, SPANXA1, ARPC4, RNF114, URAHP, H3-3B, KRABD5, SLC5A8, SPATA13, CCDC85A, ASS1, ACSS3, CNIH2, PYCARD, CDH3, IFNL2, KNDC1, CAPN13, LRRC26, MAMLD1, GPR143, RHOV,
KRT8, ATRNL1, CTAGE4, ULK3, SLC66A3, OSTF1P1, KRT8P8, KRT8P9, OR8G5, SLC52A3, APOD, SELL, DMRTC1, ACTG1P1, SLC4A10, SMIM22, GLI3, ARHGEF38, GUCY1B2, WWP1, PZP2P, FBXL22, RAPGEFL1, DTNA, HCN4,
AKT1, KRT8P33, ABCC5, MC1R, GPATCH2, PLEKHB1, LYPD6, GRTP1, GBA1LP, RASL10A, BRWD1P2, INSYN2A, KRT1, ARF3, LRFN2, TSPAN15, NPAS3, NRADDP, KPNA7, DIO3, HPS3, ANK3, RAB40C, PGM5, OOEP,
CCDC159, VAT1L, SULF2, VPS37D, H2BC19P, RUNDC3A, ZNF316, S100A13, PRSS29P, ABCA2, VIPR1, SEMA4C, SUPT16HP1, KITLG, CPNE4, ZNF682, SPDEF, C2CD4A, RAB9B, S100A8, BIK, PCDHB18P, SYNGR2, TMEM18, SYT17,
ANOS1, S1PR3, CRIP2, UGT2B15, RAB15, RPS20P33, APBB2, ACER2, TRAV36DV7, CRISP3, ARSD, ATP13A4, SFTPD, NEK11, H2AJ, PM20D1, RIBC2, TOB1, KRT8P48, NHS, RPL30, CFAP184, TTC3P1, EPHA7, KRT8P22,
RGS6, MRTFB, TBX6, SFXN2, RANBP17, SLC9A2, PAWR, CAMP, UCP2, RUNDC3B, GLDN, ALG1L9P, MTHFD1P1, RPL13P12, TUBB8, LNX2, LMAN1L, S100A7, ZNF862, APH1A, PLCH1, MYCN, PCMTD1P3, ARC, GSE1,
CCDC87, NCOR1P1, PSMC5, KRT8P23, DYNLRB2, FRAT2, TMPRSS11E, NPY1R, TMEM26, DNPEP, OBSL1, KSR2, ZBTB42, EFEMP1, MEGF9, NKX2-8, PHEX, KRT18P19, RHOB, TNRC18P1, PHLDA3, COX6C, ASCL5, OR7E116P, GPR132,
PRDX1P1, ZNF652, H2AP, TMEM205, SSPOP, ABCC8, SIX4, PLAAT2, ZNF512B, PGAM1P7, TBC1D3P2, PPP4R1L, NKAIN1, SLC22A5, VWA2, LSR, TYW2, CPLX3, GALNT14, TRIM60P18, AP1S1, KRT18P15, FHDC1, DDX43, ZNF687,
HSPA8P15, OTUD7B, SVOPL, ZDHHC22, RERG, NRK, YPEL2, TRAPPC6A, TFAMP1, WDR97, CALR4P, SULF1, GID8, CYP4F11, CACNA1I, GAA, KRTCAP3, CABLES2, BCL2L15, HIPK4, SACK1B, CPHL1P, LYSET, ADGRF4, SBK2,
CLSTN2, GNAS, PLXNA3, TCF24, THPO, MFAP3L, KRT87P, RPS6P12, ST6GALNAC2, B3GNT3, BAG5, GYG1, SDK2, RAB6C, DYNC2I2, LURAP1L, CRYL1, PABPC1L2B, AKR1E2, PYY2, KRT18P49, TRIM25, ZNF492, KRT18P4, TST,
DSP, CASKIN2, IFITM10, LYZL2, RPS6KB1, SPESP1, TNRC18, BLNK, GAPDHP52, EPS8L2, RPS6P8, VGLL1, ZACN, ASTL, KRT18P43, LPCAT1, RXRA, ILDR1, GLCCI1, HOOK1, AMPD1, PCDHB19P, ZNF354C, MED12L, HCAR2,
ARHGEF37, TRAV30, TEKT5, SEMA4A, KRT8P18, HOXC13, PCDHB4, KRT18P3, PSCA, CALML6, MTCO1P46, CEACAM7, ARHGEF16, MYO6, NECTIN2, PADI6, PROM2, SLC39A6, NBPF9, RPS2P4, TDRD1, DHX40P1, DENND2D, ODAD2P1, KRCC1,
DLGAP3, PAIP2B, CD9, CAND1, AK4P4, NUDT18, ANGPTL8, VTI1B, METTL2A, ANKRD30BP1, SYT12, MUC5AC, KIF26A, SDC4, PLA2G10, DYRK1B, BCAM, MARVELD3, TRGV9, ARL4AP2, PLK2, FXYD3, SMTNL2, GRB2, KRT8P2,
SHISA2, KRT19P3, STC1, AMTN, CFAP206, VN1R83P, BSPRY, IGSF9, LRRC73, FRAT1, INTS2, KRTAP5-10, MARCHF10, IDNK, ZNF209P, PSMD6, RBMXP2, TRPM4, FBXO27, SLC12A2, MAN1A2, USP32P2, FUT1, MSX2, GNPNAT1,
LY6D, NADSYN1, ZNF75D, NBPF1, KRT18P65, NBEA, TMEM86A, TULP1, POF1B, CFAP52, ZXDA, SYCE3, FRMD7, NQO1, MANEAL, AQP3, ARHGAP10, GFRA3, LMX1B, SYTL1, PPP1R3C, LINGO4, DENND2C, METRN, TP53I11,
RNF208, GRK6P1, SLC38A1, UBR5, IL20RA, IDH2, DRC4, PCDHB6, NMD3P1, P2RX2, ACOT6, RGS8, PDK3, AGR3, PPP1R13B, CERCAM, MOCS3, PHB1P16, TRIM37, GSC, KRT18P66, TLR5, HCK, MYH14, PIK3R1,
HEATR6, COBL, CCNP, SHISA8, GPR78, CDK18, PLEKHA6, CXADRP3, EPS8L1, GLTPD2, TMEM63C, FAAH2, CST9, KRT18P25, HOMER2, KMT5B, PCDHA6, HMGN1P35, JAKMIP3, LY6E, PDGFRL, IER5L, IGHEP1, KIFC2, HSPB8,
SDC1, ZG16B, RPS9P1, RAI1, ALG1L1P, PRPH, CAMK2B, CDC50B, FHIP1A, CYP4Z2P, ZBTB32, PYCR3, CFL1P5, IRF9, SOCS5P2, NR2F2, CELSR2, NOXRED1, SLC22A17, KRT8P43, BPIFA2, ZP3, BAMBI, MGAT4A, ZNF723,
RNF148, H2AC19, SMOC2, EPHA1, SLC29A3, CDC42BPG, TFAP2C, ENTPD2, SETDB1, HLA-DRB5, C2CD4D, MEMO1P1, LRP3, KRT8P35, HMGN1, PRDM16, SPNS2, FUT5, ALOXE3, SLC2A4RG, ZBTB45P1, LDAF1, ZNF879, SLC2A10, SRSF9P1,
PYDC1, GRINA, RNF180, PHLPP2, EPHB3, CACNG1, NAB2, NXPH3, TMED10, SERINC5, SLC46A2, TBX2, SGSM2, NALF2, KRT18P17, H4C15, EYA2, SCN1B, TLE2, EIF4E1B, TMEM191B, PPP1CA, ARHGAP36, CEP170B, AP1G1,
H3C6, ABAT, TBC1D10A, POTED, ALDH3B2, TKTL2, DDX11L10, TRIM16, AMZ1, PREX1, SAMD15, GTF2IRD2B, EEF1D, ZNF433, NECTIN4, OR8A1, PCP4L1, MAPK3, CELF3, FAM170A, S100A11P1, FAM47A, PCDHA7, PNPLA7, SPRYD3,
PCDHB2, GATA3, PMEPA1, IL1RAPL2, THSD4, KCNF1, IDUA, LY6G6C, RGS9BP, KRT18P44, CYCSP41, IQCE, FAM185A, DBNDD1, DMRTC1B, DNAJC15, KRT8P34, CYP4B1, PACSIN1, TRIM62, MALRD1, WBP1, MBOAT1, PIK3R3, MAP3K1,
MAFB, EIF4BP7, BCO1, LHX1, CARD14, TMEM164, JUP, CLDN3, VGF, FUT9, CIMAP3, MID2, RPSAP53, EVPLL, WNT9A, NAT8B, CDSN, CTSD, PCDHB17P, UNC93B3, PCDHA12, HSFX1, PRELID3BP3, TMEM270, TUBA3E,
TRPM5, KIF1A, TCHH, KRT18P39, SAMD11, KLHDC9, PADI3, TRGC1, ZSWIM5, LMNTD2, TSPAN1, EFNA1, CHMP1A, ASCL1, WNT3A, RAB3D, PCDHB10, WASF5P, TMEM125, FAM185BP, RABGAP1, CYP1A1, TPT1, MAP2, TSPAN16,
CYP2T1P, VSIG10, CCR3, THBD, ZNF703, P2RY2, CCM2L, TMC4, OR7E108P, CXXC5, ZMAT4, PCDHGA9, PRICKLE2, CLPSL2, CAPN9, CPA6, KRT18P45, IRX5, INHA, PXDN, GDPD3, PPM1L, FIS1, PRIMA1, BAG1,
MARVELD2, CERS4, AGR2, KRT18P22, CSDE1, TTC39A, RERGL, SLC12A9, SYDE2, RNF130, CTRB2, KRT8P31, PRSS30P, KRT18P42, ABCA12, HR, CDK20, MACROH2A2, PTPA, SLC6A14, OSBPL7, HTR7P1, SLC25A2, LDHD, DCAF8L1,
PCDHGB1, DAAM1, TBC1D3P1, H2BC9, DHTKD1, TANC2, ZNF418, IRF5, TNK1, WEE2, TMEM187, NMRAL1, NUDT16L1, IRF2BPL, FA2H, KRT18P68, HSPB1P2, RASAL1, MPP7, AMMECR1LP1, NTN5, CHD5, GALNT3, HPDL, BCAS2,
CNGA2, FAM218A, CRISPLD2, PIK3C2G, SLC7A13, TEX14, ANXA9, SPATA2L, GRIN2C, CIART, SLITRK4, CIB3, OAS2, NBPF4, KLK6, KRT18, WNT7B, SYT1, YPEL3, GOLGA7B, SPANXA2, TACR3, ZNF623, KRT16, XYLT1,
SH3YL1, CXCL12, ZNF98, TNFRSF18, PRDM12, SPATA18, TPTE, MYOF, TSEN34, KLHL36, NPNT, RTL5, PLCB4, KCNK4, TGFB3, UGDH, GNA14, MATK, VPS37C, KRT18P8, LACC1, KCNJ3, JUNB, RLN2, GPS2P1,
IKZF2, HMGA1P7, FUCA1P1, FOXP3, ZNF729, NIPAL2, C2CD4C, LINC00674, ASCL4, ZIC3, PITPNC1, IFT43, AIF1L, EPHA4, TDRKH, ANKRD62P1, CYCSP34, SPTSSB, TEDC1, N4BP3, IGFBP4, SOX3, TCHHL1, JPH1, ARMCX1,
PRB3, GAN, BRI3BP, PACS1, RPL7L1P13, FAM120C, FOXO6, CNN2P8, ADPRHL1, TMEM121, AGBL2, CDH18, NR2E3, MED13, TPRN, CT62, ATP9A, PI4KB, DCAF13P3, SACK1E, MYZAP, FKBP4, HCG4, SEC16A, HOXC11,
SNX18P13, KRTAP5-1, GPRIN1, DEFB109D, NFKBIA, ADAP1, FLVCR2, ITPKC, EFR3B, BCL11B, PHKG2, S100A12, TPD52L1, CCDC47, ARHGEF10L, FAM86EP, KRT8P49, TDH, MYOZ1, NUP210L, NRARP, ANKRD50, CST5, KRT8P20, CFAP99,
UGT1A6, GPC4, BTBD7, KRT18P1, ATP5MC1P1, PLXNA4, RPS26P49, NTSR2, NANOGP7, CYP2J2, FAM106DP, DGKZ, ABHD17C, MYL12B, KRT8P46, PCDHA11, CARNS1, ZFYVE28, CCDC63, BTC, GJB3, KIF5C, NLRP2B, PCDHA5, SLC2A3P4,
INHBB, PEDS1, USP32P1, EEF1DP1, SYK, ARHGDIG, KRT13, S100A16, OVOL2, RHOD, RAB30, SACK1H, SAMD12, GPD1L, JADE2, CLU, RGPD2, EMB, PAQR6, FAM120A, POU2F3, SIDT1, ZNF572, ITIH6, ZNF541,
DCLRE1B, GRID2IP, PPL, SLC6A3, TET2, SH3GL1P3, IGSF3, KRT223P, NEXMIF, CDC42BPB, EPHA10, MAPK10, FBXL16, PDZRN3, APOBEC3H, LGALS3, KRT18P59, ESPN, KRT18P37, MAGEC3, NUDT14, RAD17P1, ZDHHC12, TRPS1, ESR1,
DCAF12L2, C1QTNF6, STX16, KRT8P30, ZNF725P, LARGE1, MAGEH1, SLC46A3, KRT18P2, RGS22, HSD3B7, CAPN8, BRIP1, PAK4, TESMIN, BCL2L11, ULK2, EPB41L5, PLGLB2, SMIM14, NBPF11, ERG, SALL4, RNF212B, PERM1,
SUMO2P13, ANKRD34A, SLC7A2, SLC1A2, TMEM150C, ROGDI, OTOS, NCBP2L, GNB2, PODXL, USP50, TJP3, ZAR1L, PARD6A, CPNE3, SLC9A3, KRT8P10, RPL5P13, PEX11A, HTR1E, FOXN1, ZNF778, CTBP2, TATDN1, NPY5R,
AARD, SMKR1, UBE2Z, METRNL, PSD2, CHLSN, LDLRAD4, RTN4RL1, MPZL3, MARCHF9, KRT24, SF3B4, KCND3, H2BW1, TMEM238, GABPAP1, SLIT1, COL18A1, RMND5B, A4GALT, SULT2B1, MUC20P1, ZNF311, FOXA1, CEACAM6,
FGF12, DCPH1, DAZAP2, ESRP1, TYRP1, CLTC, CMYA5, ZNF425, CNNM4, RHOXF1P3, KRT18P56, NPIPA3, EN2, ZNF443, GPR87, SLC27A6, SLC25A15P4, KRT18P29, TRERF1, PPDPF, ARHGAP44, ZFP3, CRB3, DNASE1L2, PEX11B,
USP43, HCAR1, CEACAM5, MEST, ZNRF1, ZFP62, SELENBP1, NHERF1, FNDC10, PRR5-ARHGAP8, WWC3, UGT1A4, SCX, SERPINA3, BMP7, SYT10, IL17D, CCDC170, SIPA1L2, EHD3, ZNF525, SLC25A1P3, PARP6, FGFBP2, SKIL,
FBP2, KRT18P14, DUSP2, KRT18P7, ST14, CCDC192, SNX25P1, GRIP1, IGHE, ZNF750, FUT8, ANKRD20A11P, SIPA1L1, PFDN4, DYNLT2B, ZNF287, BCL3, RAB39B, MAB21L4, HILPDA, SH3BP5, EDN2, CLDN23, APPBP2, KCNK13,
RGS16, LTC4S, SIGIRR, MTCO1P29, HSF4, G6PD, SGPL1, PSME2P2, PLCB1, ENPP5, FAM234B, DNASE2, MTMR11, B3GALT5, ERBB3, SSPN, DOP1B, AP4E1, GREB1L, LYPD3, CBFA2T3, PAPSS2, IFNL1, UFSP1, ABLIM2,
CLDN9, CCER1, RASD1, GADD45G, CASKIN1, SOX2, CD5, GSTM5, CALHM3, OAS3, NPEPL1, RPL13, PCDHA2, TATDN2, PLA2G4F, ULK1, TCEAL3, ZNF627, FAM91A3P, NAP1L2
